HP_ABSENT_NIPPLE
Homo sapiens, MSigDB 2026.2.Hs, Human Phenotype Ontology

Absent nipple. Congenital failure to develop, and absence of, the nipple. []

Exact source: HP:0002561

Members (14):
- FIG4 (FIG4 phosphoinositide 5-phosphatase)
- TWIST2 (twist family bHLH transcription factor 2)
- PTPRF (protein tyrosine phosphatase receptor type F)
- RSPO2 (R-spondin 2)
- EDARADD (EDAR associated via death domain)
- TOP2B (DNA topoisomerase II beta)
- KDM6A (lysine demethylase 6A)
- TP63 (tumor protein p63)
- KMT2D (lysine methyltransferase 2D)
- SLC25A24 (solute carrier family 25 member 24)
- EDA (ectodysplasin A)
- PORCN (porcupine O-acyltransferase)
- CDH11 (cadherin 11)
- IKZF2 (IKAROS family zinc finger 2)
